Organism: Homo sapiens
Source: Enrichr library Virus-Host PPI P-HIPSTer 2020
Set type: human proteins that interact, or are predicted to interact, with a virus or viral protein
Resource: http://phipster.org/

Genes (38):
- APP (amyloid beta precursor protein)
- YWHAE (tyrosine 3-monooxygenase/tryptophan 5-monooxygenase activation protein epsilon)
- AFG2A (AAA ATPase AFG2A)
- DRC11 (dynein regulatory complex subunit 11)
- STAT3 (signal transducer and activator of transcription 3)
- PAICS (phosphoribosylaminoimidazole carboxylase and phosphoribosylaminoimidazolesuccinocarboxamide synthase)
- SFN (stratifin)
- GRB2 (growth factor receptor bound protein 2)
- BRCA1 (BRCA1 DNA repair associated)
- YWHAB (tyrosine 3-monooxygenase/tryptophan 5-monooxygenase activation protein beta)
- YWHAG (tyrosine 3-monooxygenase/tryptophan 5-monooxygenase activation protein gamma)
- YWHAZ (tyrosine 3-monooxygenase/tryptophan 5-monooxygenase activation protein zeta)
- CFTR (CF transmembrane conductance regulator)
- FIGNL1 (fidgetin like 1)
- KATNA1 (katanin catalytic subunit A1)
- PSMC2 (proteasome 26S subunit, ATPase 2)
- BCS1L (BCS1 ubiquinol-cytochrome c reductase complex chaperone)
- FN1 (fibronectin 1)
- PSMC5 (proteasome 26S subunit, ATPase 5)
- STAT1 (signal transducer and activator of transcription 1)
- KATNAL2 (katanin catalytic subunit A1 like 2)
- ITGA4 (integrin subunit alpha 4)
- PSMC1 (proteasome 26S subunit, ATPase 1)
- YWHAQ (tyrosine 3-monooxygenase/tryptophan 5-monooxygenase activation protein theta)
- AFG2B (AAA ATPase AFG2B)
- TAP2 (transporter 2, ATP binding cassette subfamily B member)
- RAD23B (RAD23 nucleotide excision repair protein B)
- ATP5F1B (ATP synthase F1 subunit beta)
- MCM7 (minichromosome maintenance complex component 7)
- TERF2 (telomeric repeat binding factor 2)
- YWHAH (tyrosine 3-monooxygenase/tryptophan 5-monooxygenase activation protein eta)
- PSMC4 (proteasome 26S subunit, ATPase 4)
- TK1 (thymidine kinase 1)
- SRC (SRC proto-oncogene, non-receptor tyrosine kinase)
- TERF1 (telomeric repeat binding factor 1)
- YME1L1 (YME1 like 1 ATPase)
- VCP (valosin containing protein)
- KATNAL1 (katanin catalytic subunit A1 like 1)

Gene set: Human rhinovirus A78 2C
